collateral sprouting of injured axon
Drosophila melanogaster, Gene Ontology annotations

The process resulting in reformation of a growth cone by the tip of an injured axon, or in collateral sprouting of the axon. Collateral sprouting is the process in which outgrowths develop from the shafts of existing axons.

Identifier: GO:0048674
Parent terms: is a collateral sprouting; is a sprouting of injured axon
Aspect: biological process
Evidence codes: IMP mutant phenotype

Genes annotated directly (3):
- bsk (basket): involved in, IMP PMID:20921142
- wnd (wallenda): involved in, IMP PMID:20921142
- kay (kayak): involved in, IMP PMID:20921142
